myofibril assembly
Danio rerio, FishEnrichr library Phenotype GeneRIF

Set type: genes linked to the term through PubMed papers that mention both

Genes (9):
- hsp90aa1.1 (heat shock protein 90 alpha family class A member 1, tandem duplicate 1)
- myo18aa (myosin XVIIIAa)
- mybpc2b (myosin binding protein Cb)
- smyd1b (SET and MYND domain containing 1b)
- qkia (QKI, KH domain containing, RNA binding a)
- tpm3 (tropomyosin 3)
- erbb2 (erb-b2 receptor tyrosine kinase 2)
- tmod4 (tropomodulin 4 (muscle))
- smyd1a (SET and MYND domain containing 1a)
